Organism: Xenopus laevis
Source: Gene Ontology annotations
Aspect: molecular function
Evidence codes: IDA direct assay; IEA electronic annotation; IMP mutant phenotype; IPI physical interaction; ISS sequence or structural similarity

Genes annotated directly (43):
- sox18.S (SRY-box 18 S homeolog): enables, IDA PMID:12062811
- meis1.S (Meis homeobox 1 S homeolog): enables, IDA PMID:16631621
- hes4.L (hes family bHLH transcription factor 4 L homeolog): enables, IPI with hey1.S PMID:15531363
- pbx1.S (pre-B-cell leukemia homeobox 1 S homeolog): enables, IDA PMID:16631621; IEA
- pou2f1.S (POU class 2 homeobox 1 S homeolog): enables, IDA PMID:1406629; IDA PMID:1732736; IDA PMID:1990276; IDA PMID:2017364
- sox11.L (SRY-box 11 L homeolog): enables, IDA PMID:9332350; IEA
- sox12.S (SRY-box 12 S homeolog): enables, IDA PMID:12890561; IEA
- stat3.2.L (signal transducer and activator of transcription 3, gene 2 L homeolog): enables, ISS; IEA
- hey1.S (hes related family bHLH transcription factor with YRPW motif 1 S homeolog): enables, IDA PMID:15451171
- sox17b.S (SRY (sex determining region Y)-box 17 beta, gene 1 S homeolog): enables, IDA PMID:10549281
- foxa4.L (forkhead box A4 L homeolog): enables, IDA PMID:1358174; IDA PMID:15128667; IEA
- ilf3.S (interleukin enhancer binding factor 3 S homeolog): enables, IDA PMID:15452137
- foxa2.L (forkhead box A2 L homeolog): enables, IDA PMID:7739038; IEA
- foxh1.L (forkhead box H1 L homeolog): enables, IDA PMID:10473623; IDA PMID:8878477; IEA
- thra.S (thyroid hormone receptor alpha S homeolog): enables, IDA PMID:8969201; IEA
- rxrg.L (retinoid X receptor gamma L homeolog): enables, IPI with thra.L PMID:8969201; IEA
- sox3.S (SRY-box 3 S homeolog): enables, IDA PMID:14522872; IDA PMID:9099866; IDA PMID:9328277
- pou5f3.L (POU class 5 homeobox 3, gene 1 L homeolog): enables, IDA PMID:1732736; IEA
- ybx2.L (Y-box binding protein 2 L homeolog): enables, IDA PMID:2247479
- zbtb33.S (zinc finger and BTB domain containing 33 S homeolog): enables, IDA PMID:15543138
- nr6a1.S (nuclear receptor subfamily 6 group A member 1 S homeolog): enables, IDA PMID:10349627; IDA PMID:9025060; IEA
- hes1.L (hes family bHLH transcription factor 1 L homeolog): enables, IDA PMID:10976052
- sox18.L (SRY-box 18 L homeolog): enables, IDA PMID:12062811
- otx2.S (orthodenticle homeobox 2 S homeolog): enables, IDA PMID:12710967
- sox11.S (SRY-box 11 S homeolog): enables, IDA PMID:9332350; IEA
- mix1.S (Mix paired homeobox S homeolog): enables, IDA PMID:12710967
- vegt.L (vegt protein L homeolog): enables, IDA PMID:12361977
- ventx1.L (VENT homeobox 1 gene 1 L homeolog): enables, IDA PMID:10926781
- lhx1.L (LIM homeobox 1 L homeolog): enables, IDA PMID:10926781; IDA PMID:12710967
- gata6.L (GATA binding protein 6 L homeolog): enables, IDA PMID:9029155; IEA
- tcf7l1.L (transcription factor 7 like 1 L homeolog): enables, IDA PMID:9308964
- ventx1.2.S (VENT homeobox 1, gene 2 S homeolog): enables, IDA PMID:12050139; IDA PMID:9545242
- thra.L (thyroid hormone receptor alpha L homeolog): enables, IDA PMID:8969201; IPI with rxra.L PMID:8969201; IPI with UniProtKB:P51129 PMID:8969201; IEA
- foxi3.2.S (forkhead box I3, gene 2 S homeolog): enables, IDA PMID:7739038; IEA
- pou5f3.2.L (POU class 5 homeobox 3, gene 2 L homeolog): enables, IDA PMID:1732736; IEA
- stat3.L (signal transducer and activator of transcription 3 gene 1 L homeolog): enables, IDA PMID:10642787; IEA
- sox7.L (SRY-box 7 L homeolog): enables, IDA PMID:8950180
- sox17a.S (SRY-box alpha 17 S homeolog): enables, IDA PMID:12062811
- thrb.L (thyroid hormone receptor, beta L homeolog): enables, IDA PMID:7590246; IPI with rxra.L PMID:7590246; IEA
- sia1.L (siamois homeodomain 1 L homeolog): enables, IDA PMID:12710967; IMP PMID:9371792
- pou5f3.3.L (POU class 5 homeobox 3, gene 3 L homeolog): enables, IDA PMID:1732736; IDA PMID:7582913; IEA
- mef2a.L (myocyte enhancer factor 2A L homeolog): enables, IDA PMID:7813786
- hes4.S (hes family bHLH transcription factor 4 S homeolog): enables, IDA PMID:10976052

Genes annotated directly: enables, IEA (262):
ar.L, dmrt1.L, dmrt1.S, dmrt2.L, dmrt2.S, dmrt3.L, dmrt3.S, dmrta1.L, dmrta1.S, dmrta2.L, dmrta2.S, egr3.L, egr3.S, ehf.S, elf1.L, elf1.S, elf2.L, elf2.S, elf3.L, elf3.S, elf5.L, elf5.S, elf5l.L, elk1.L, elk1.S,
elk3.L, elk3.S, elk4.L, elk4.S, erf.S, erfl.L, erfl.S, erg.L, erg.S, esr1.L, esr1.S, esr2.L, esrra.L, esrra.S, esrrg.L, esrrg.S, esrrgr.L, ets1.L, ets1.S, ets2.L, ets2.S, etv1.S, etv2.L, etv2.S, etv3.L,
etv3.S, etv4.L, etv6.L, etv6.S, ferd3l.L, ferd3l.S, fli1.L, fli1.S, fli1b.L, fli1b.S, foxa1.L, foxa1.S, foxa2.S, foxb1.L, foxb2.L, foxb2.S, foxc1.L, foxc1.S, foxc2.L, foxc2.S, foxd1.L, foxd1.S, foxd2.L, foxd2.S, foxd3.L,
foxd3.S, foxd4l1.2.L, foxd4l1.L, foxd4l1.S, foxe1.S, foxe3.L, foxe3.S, foxf1.L, foxf1.S, foxf2.S, foxg1.L, foxh1.2.L, foxi1.S, foxi2.L, foxi2.S, foxi3.S, foxj1.2.L, foxj1.2.S, foxj1.L, foxj1.S, foxj2.L, foxj3.L, foxj3.S, foxk2.S, foxl1.L,
foxl1.S, foxl2.L, foxl2.S, foxm1.S, foxn1.S, foxn2.L, foxn2.S, foxn3.L, foxn3.S, foxn4.L, foxo1.S, foxo3.S, foxo4.L, foxo4.S, foxo6.L, foxo6.S, foxp1.L, foxp1.S, foxp2.L, foxp2.S, foxp3.L, foxp4.S, foxq1.L, foxq1.S, foxr1.L,
gabpa.L, gabpa.S, gata1.L, gata1.S, gata2.L, gata3.L, gata3.S, gata4.L, gata4.S, gata5.L, gata5.S, gata6.S, gatad1.L, gatad2a.L, gatad2a.S, gatad2b.S, gmeb1.L, gmeb1.S, gmeb2.L, gmeb2.S, hnf4a.L, hnf4a.S, hnf4b.L, hnf4b.S, hnf4g.L,
hnf4g.S, hoxa1.L, hoxa1.S, hoxb1.L, hoxb1.S, hoxd1.L, hoxd1.S, hsf1.S, hsf2.2.L, hsf2.L, hsf4.L, hsf4.S, irf1.L, irf1.S, irf2.L, irf2.S, lonp1.L, mta1.L, mta1.S, mta2.L, mta2.S, nfyb.L, nfyb.S, nr1d1.L, nr1d2.L,
nr1d2.S, nr1h2.L, nr1h2.S, nr1h4.L, nr1h5.L, nr1h5.S, nr1i2.L, nr1i2.S, nr1i3.L, nr2c1.L, nr2c1.S, nr2c2.S, nr2e1.L, nr2e1.S, nr2e3.S, nr2f1.L, nr2f1.S, nr2f2.L, nr2f2.S, nr2f5.S, nr2f6.L, nr2f6.S, nr3c1.L, nr3c1.S, nr3c2.L,
nr3c2.S, nr4a1.L, nr4a1.S, nr4a2.L, nr4a2.S, nr5a1.L, nr5a2.S, nr6a1.L, pbx1.L, pdx1.L, pdx1.S, pgr.L, pgr.S, polrmt.L, pou5f3.2.S, pou5f3.3.S, pou5f3.S, ppara.L, ppara.S, ppard.S, pparg.L, prdm1.L, prdm1.S, ptf1a.L, rag1.L,
rara.L, rara.S, rarb.L, rarb.S, rarg.L, rarg.S, rere.S, rora.L, rora.S, rorb.2.L, rorb.L, rxra.L, rxra.S, rxrb.L, rxrb.S, sfmbt2.S, sox12.L, sox4.L, sox4.S, spdef.S, spi1.L, spi1.S, spib.L, spib.S, spic.S,
terf1.L, thap1.S, thrb.S, trps1.L, trps1.S, tsn.L, tsnax.S, vdr.L, vdr.S, xbp1.L, znf229.L, znf423.L

Genes annotated directly: enables, IEA; ISS (13):
rag1.S foxa4.S foxk2.L foxi1.L foxj2.S foxi3.2.L foxn4.S foxe1.L thap1.L foxi3.L foxo1.L foxo3.L foxb1.S

Genes annotated directly: enables, ISS (20):
wt1.L, sox21.S, hhex.L, ilf3.L, sox14.S, batf.L, sox2.L, ventx1.S, egr1.S, rbpj.S, egr1.L, sox17a.L, sox9.S, gcm2.S, tfap2b.L, meox2.L, zgpat.L, gli1.S, wt1.S, sox13.S

Further genes annotated to more specific terms (217):
acd.L, acd.S, alx4.L, alx4.S, atmin.L, atoh7.L, atoh7.S, bcl6.L, bcl6.S, brd4.L, brd4.S, brf2.S, carm1.S, cdx1.S, cebpg.L, cebpg.S, cenpc.L, coe3l.L, creb3l2.L, dhx33.L, dhx9.L, e2f1.L, e2f1.S, e2f3.L, e2f3.S,
e2f4.L, e2f4.S, e2f5.L, e2f5.S, e2f6.L, e2f6.S, e2f7.L, e2f7.S, e2f8.L, eomes.L, eomes.S, figla.L, gli1.L, gli2.L, gli2.S, gli3.L, gli3.S, glis2.L, glis2.S, glis3.L, glis3.S, gtf2b.L, gtf2ird1.S, hes6.S, hmbox1.L,
hmbox1.S, insm1.L, irf10.L, irf3.L, irf3.S, irf4.S, irf5.L, irf5.S, irf6.2.L, irf6.S, irf7.L, irf8.L, irf8.S, irf9.L, irf9.S, irx1.L, irx1.S, kdm2b.L, klf12.L, klf12.S, klf15.2.L, klf15.2.S, klf15.L, klf15.S, klf3.L,
klf3.S, klf8.L, lmx1a.L, lmx1a.S, lrwd1.L, maz.L, maz.S, mcm5.L, mcm5.S, mef2a.S, mef2c.L, mef2c.S, mef2d.L, mef2d.S, mespb.S, mga.L, myod1.L, myod1.S, nfat5.L, nfat5.S, nfe2.L, nfe2.S, nfe2l1.L, nfe2l1.S, nfe2l2.L,
nfe2l2.S, nfe2l3.L, nfe2l3.S, nhlh1.L, nhlh1.S, nkx2-1.L, nkx2-4.L, nkx2-4.S, nkx2-5.S, nkx3-2.L, nkx3-2.S, orc2.S, osr2.L, osr2.S, pax6.L, pax6.S, pax8.L, phox2a.S, phox2b.L, phox2b.S, pot1.L, prdm5.L, prmt5.S, pura.L, purb.L,
purb.S, purg.L, rbmx.S, rbpj.L, relb.L, relb.S, rfx2.S, rfx7.L, rnf10.S, runx1.L, runx1.S, runx2.L, runx3.L, runx3.S, srf.L, srf.S, stat6.L, stat6.S, stn1.S, taf1b.L, taf2.L, taf2.S, tbl1xr1.L, tbl1xr1.S, tbx1.L,
tbx1.S, tbx15.L, tbx18.L, tbx18.S, tbx2.L, tbx2.S, tbx20.L, tbx21.L, tbx22.L, tbx22.S, tbx3.L, tbx3.S, tbx4.L, tbx4.S, tbx5.L, tbx5.S, tbxt.2.S, tbxt.L, tbxt.S, tcf12.L, tcf21.L, tcf3.L, terf2.L, terf2.S, tet3.L,
tet3.S, tfcp2.L, top1.L, tp53.L, tp63.L, tp63.S, tp73.L, tp73.S, usf1.S, usf2.L, usf2.S, vegt.S, vezf1.L, vezf1.S, xrcc5.L, xrcc6.L, yy1.L, yy1.S, zbtb20.L, zbtb20.S, zbtb45.L, zbtb45.S, zfhx3.L, zfhx3.S, zic1.L,
zic1.S, zic2.L, zic2.S, zic3.L, zic4.L, zic4.S, zic5.L, zic5.S, znf143.S, znf208.L, znf281.L, znf281.S, znf319.S, znf384.L, znf536.L, znf750.L, znf883l.L

GO term: sequence-specific DNA binding
Binding to DNA of a specific nucleotide composition, e.g. GC-rich DNA binding, or with a specific sequence motif or type of DNA e.g. promotor binding or rDNA binding.
Identifier: GO:0043565
Synonyms: sequence specific DNA binding
Parent terms: is a DNA binding
Child terms with annotated genes: methyl-CpG binding (5); telomeric repeat DNA binding (11); unmethylated CpG binding (1); sequence-specific single stranded DNA binding (2); sequence-specific double-stranded DNA binding (246)
